# Other glycan degradation

Organism: Homo sapiens
Source: miEAA, KEGG mature

microRNAs (173):
hsa-let-7a-5p, hsa-let-7b-5p, hsa-miR-106a-5p, hsa-miR-106b-5p, hsa-miR-1229-3p, hsa-miR-1236-3p, hsa-miR-124-3p, hsa-miR-1245b-5p, hsa-miR-125a-3p, hsa-miR-125b-5p, hsa-miR-1266-5p, hsa-miR-1273h-5p, hsa-miR-128-3p, hsa-miR-1286, hsa-miR-1295b-3p, hsa-miR-1302, hsa-miR-1303, hsa-miR-1343-5p, hsa-miR-149-3p, hsa-miR-150-5p, hsa-miR-155-5p, hsa-miR-17-5p, hsa-miR-185-3p, hsa-miR-186-3p, hsa-miR-1908-5p,
hsa-miR-191-5p, hsa-miR-20a-5p, hsa-miR-20b-3p, hsa-miR-20b-5p, hsa-miR-2114-5p, hsa-miR-216a-3p, hsa-miR-2355-3p, hsa-miR-24-3p, hsa-miR-26b-5p, hsa-miR-2861, hsa-miR-296-3p, hsa-miR-302a-3p, hsa-miR-302b-3p, hsa-miR-302c-3p, hsa-miR-302d-3p, hsa-miR-302e, hsa-miR-30a-5p, hsa-miR-30b-3p, hsa-miR-30b-5p, hsa-miR-30c-1-3p, hsa-miR-30c-2-3p, hsa-miR-30c-5p, hsa-miR-30d-5p, hsa-miR-30e-5p, hsa-miR-3122,
hsa-miR-3142, hsa-miR-3150a-3p, hsa-miR-3173-3p, hsa-miR-3175, hsa-miR-3190-5p, hsa-miR-335-5p, hsa-miR-3606-5p, hsa-miR-3652, hsa-miR-3681-3p, hsa-miR-3689a-3p, hsa-miR-3689b-3p, hsa-miR-3689c, hsa-miR-3714, hsa-miR-372-3p, hsa-miR-373-3p, hsa-miR-3910, hsa-miR-3913-5p, hsa-miR-3915, hsa-miR-3926, hsa-miR-3928-3p, hsa-miR-3934-3p, hsa-miR-4257, hsa-miR-4271, hsa-miR-4283, hsa-miR-4284,
hsa-miR-4298, hsa-miR-4430, hsa-miR-4433a-3p, hsa-miR-4489, hsa-miR-4492, hsa-miR-4498, hsa-miR-450a-1-3p, hsa-miR-4518, hsa-miR-4533, hsa-miR-455-3p, hsa-miR-4648, hsa-miR-4667-5p, hsa-miR-4680-5p, hsa-miR-4683, hsa-miR-4700-5p, hsa-miR-4710, hsa-miR-4719, hsa-miR-4722-5p, hsa-miR-4725-3p, hsa-miR-4728-5p, hsa-miR-4731-3p, hsa-miR-4731-5p, hsa-miR-4735-5p, hsa-miR-4746-3p, hsa-miR-4747-5p,
hsa-miR-4753-5p, hsa-miR-4755-3p, hsa-miR-4767, hsa-miR-4768-3p, hsa-miR-4795-5p, hsa-miR-4801, hsa-miR-5001-5p, hsa-miR-506-3p, hsa-miR-5089-5p, hsa-miR-512-3p, hsa-miR-5196-5p, hsa-miR-519d-3p, hsa-miR-520a-3p, hsa-miR-520b-3p, hsa-miR-520c-3p, hsa-miR-520d-3p, hsa-miR-520e-3p, hsa-miR-520g-3p, hsa-miR-520h, hsa-miR-526b-3p, hsa-miR-548s, hsa-miR-552-3p, hsa-miR-5588-3p, hsa-miR-5589-5p, hsa-miR-5690,
hsa-miR-5692a, hsa-miR-576-5p, hsa-miR-580-5p, hsa-miR-615-3p, hsa-miR-619-5p, hsa-miR-637, hsa-miR-6506-5p, hsa-miR-6511b-5p, hsa-miR-6513-5p, hsa-miR-663a, hsa-miR-665, hsa-miR-6720-3p, hsa-miR-6733-3p, hsa-miR-6750-5p, hsa-miR-6758-5p, hsa-miR-676-3p, hsa-miR-6763-5p, hsa-miR-6768-3p, hsa-miR-6771-3p, hsa-miR-6779-5p, hsa-miR-6780a-5p, hsa-miR-6780b-5p, hsa-miR-6783-5p, hsa-miR-6785-5p, hsa-miR-6787-5p,
hsa-miR-6788-5p, hsa-miR-6799-5p, hsa-miR-6811-5p, hsa-miR-6822-5p, hsa-miR-6823-5p, hsa-miR-6825-5p, hsa-miR-6830-5p, hsa-miR-6847-5p, hsa-miR-6849-3p, hsa-miR-6883-5p, hsa-miR-6888-5p, hsa-miR-6891-5p, hsa-miR-7106-5p, hsa-miR-7155-5p, hsa-miR-744-5p, hsa-miR-762, hsa-miR-766-5p, hsa-miR-8062, hsa-miR-8089, hsa-miR-873-5p, hsa-miR-887-5p, hsa-miR-93-5p, hsa-miR-939-5p
